GO term: maintenance of protein location
Species: Sus scrofa
Database: Gene Ontology annotations
Description: Any process in which a protein is maintained in a location and prevented from moving elsewhere. These include sequestration, stabilization to prevent transport elsewhere and the active retrieval of proteins that do move away.
Identifier: GO:0045185
Parent terms: is a maintenance of location; part of intracellular protein localization
Child terms with annotated genes: maintenance of protein location in cell (29)
Aspect: biological process
Evidence codes: IEA electronic annotation

Genes annotated directly (1):
- CHRD (chordin): involved in, IEA

Further genes annotated to more specific terms (29):
- ANK3 (ankyrin 3)
- ARL2BP (ADP ribosylation factor like GTPase 2 binding protein)
- BARD1 (BRCA1 associated RING domain 1)
- CCDC88A (coiled-coil domain containing 88A)
- COG7 (component of oligomeric golgi complex 7)
- ERLEC1 (endoplasmic reticulum lectin 1)
- FAM76B (family with sequence similarity 76 member B)
- FREY1 (Frey regulator of sperm-oocyte fusion 1)
- HK2 (hexokinase 2)
- HSPA5 (heat shock protein family A (Hsp70) member 5)
- INSIG1 (insulin induced gene 1)
- INSIG2 (insulin induced gene 2)
- KDELR1 (KDEL endoplasmic reticulum protein retention receptor 1)
- KDELR2 (KDEL endoplasmic reticulum protein retention receptor 2)
- KDELR3 (KDEL endoplasmic reticulum protein retention receptor 3)
- LOC102165761 (heterogeneous nuclear ribonucleoprotein U)
- MDFI (MyoD family inhibitor)
- OS9 (OS9 endoplasmic reticulum lectin)
- PGR (progesterone receptor)
- PINK1 (PTEN induced kinase 1)
- RANGAP1 (Ran GTPase activating protein 1)
- SKP1 (S-phase kinase associated protein 1)
- SRGN (serglycin)
- SUN1 (Sad1 and UNC84 domain containing 1)
- SUPT7L (SPT7 like, STAGA complex subunit gamma)
- TAF3 (TATA-box binding protein associated factor 3)
- TAF8 (TATA-box binding protein associated factor 8)
- TOPORS (TOP1 binding arginine/serine rich protein, E3 ubiquitin ligase)
- TSPO (translocator protein)
